Phenotype: pharyngeal arch 6
Species: Danio rerio
Database: ZFIN single-gene phenotypes, by affected structure or process
Identifier: ZFA:0001609
Synonyms: branchial arch 4; gill arch 4; visceral arch 6
Parent terms: is a pharyngeal arch 3-7
Child terms with annotated genes: pharyngeal arch 6 skeleton (46); aortic arch 6 (4)
Aspect: zebrafish anatomy

Genes whose perturbation gives this phenotype (6):
- dio3b (iodothyronine deiodinase 3b): (increased amount) WT + MO1-dio3b ZDB-PUB-121205-29
- dmrt2b (doublesex and mab-3 related transcription factor 2b): (neural crest decreased amount) ba2Tg; ioz15Tg + MO3-dmrt2b ZDB-PUB-181021-1
- myf5 (myogenic factor 5): (has fewer parts of type cranial neural crest) AB + MO3-myf5 + MO4-tp53 ZDB-PUB-130905-15; (has fewer parts of type chondroblast) AB + MO3-myf5 + MO4-tp53 ZDB-PUB-130905-15; (absent) AB + MO3-myf5 + MO4-tp53 ZDB-PUB-130905-15; 2 more
- smad5 (SMAD family member 5): (absent) smad5<b1100/b1100>; y1Tg ZDB-PUB-140429-9
- smarca4a (SWI/SNF related BAF chromatin remodeling complex subunit ATPase 4a): (absent) smarca4a<s481/s481> ZDB-PUB-151111-3
- thraa (thyroid hormone receptor alpha a): (decreased amount) WT + MO2-thraa ZDB-PUB-121205-29

Further genes annotated to more specific terms (49):
acvr2aa cdc16 chd7 dul edn1 ext2 foxi1 kat2a kat2b lrp5 mars1 med14 nkx2-5 nup62l pax1a pax1b pio pknox1.2 pold1 prdm1a rerea ser slc10a7 smarcal1 stat4
tcf21 tfap2a trpm7 unc45a unm_tc294a unm_tg239a unm_tg279 unm_th9 unm_tj229g unm_tm102e unm_tm42d unm_tm88e unm_tm9d unm_tn14 unm_tn20c unm_tp230 unm_tp46 unm_tq235b unm_tt227c unm_tw4 unm_ty17b unm_ty224 unm_ty5 unm_ty7c
